# S1P1 pathway

Organism: Homo sapiens
Source: Harmonizome dataset PID Pathways
Set type: pathway
Association: protein-pathway associations from curated pathways
Measurement: association by literature curation

Genes (21):
S1PR1, GNAI2, VEGFA, PLCB2, GNAI3, PTGS2, PDGFRB, GNAO1, ITGAV, MAPK3, SPHK1, PDGFB, ABCC1, GNAI1, RAC1, MAPK1, ITGB3, GNAZ, PLCG1, RHOA, KDR

Link: http://public.ndexbio.org/#/network/7327884f-6195-11e5-8ac5-06603eb7f303
